Organism: Mus musculus
Source: miEAA, miRTarBase mature

microRNAs (4):
- mmu-miR-19b-3p
- mmu-miR-301b-3p
- mmu-miR-34b-5p
- mmu-miR-9-5p

microRNA set: Rnf128
